Organism: Mus musculus
Source: MSigDB 2026.2.Mm, GO biological process

Members (5):
- Cmpk2 (cytidine/uridine monophosphate kinase 2)
- Tbpl1 (TATA box binding protein-like 1)
- Dtymk (deoxythymidylate kinase)
- Nme3 (NME/NM23 nucleoside diphosphate kinase 3)
- Tyms (thymidylate synthase)

Set: GOBP_DTTP_METABOLIC_PROCESS
dTTP metabolic process
Exact source: GO:0046075
